OCIAD2
Homo sapiens, miEAA, miRTarBase mature

microRNAs (124):
hsa-miR-1-3p, hsa-miR-1227-3p, hsa-miR-1262, hsa-miR-1273h-5p, hsa-miR-1277-5p, hsa-miR-1281, hsa-miR-1289, hsa-miR-129-5p, hsa-miR-1297, hsa-miR-1343-3p, hsa-miR-149-3p, hsa-miR-181a-2-3p, hsa-miR-1827, hsa-miR-1910-3p, hsa-miR-1915-5p, hsa-miR-1976, hsa-miR-199a-3p, hsa-miR-199b-3p, hsa-miR-222-5p, hsa-miR-2276-5p, hsa-miR-23a-5p, hsa-miR-23b-5p, hsa-miR-2467-3p, hsa-miR-26a-5p, hsa-miR-26b-5p,
hsa-miR-30b-3p, hsa-miR-3128, hsa-miR-3129-5p, hsa-miR-3130-3p, hsa-miR-3134, hsa-miR-3174, hsa-miR-3192-5p, hsa-miR-3198, hsa-miR-3200-3p, hsa-miR-3202, hsa-miR-340-3p, hsa-miR-3612, hsa-miR-3613-3p, hsa-miR-3689a-3p, hsa-miR-3689b-3p, hsa-miR-3689c, hsa-miR-371a-5p, hsa-miR-371b-5p, hsa-miR-372-5p, hsa-miR-373-5p, hsa-miR-377-5p, hsa-miR-3934-5p, hsa-miR-4252, hsa-miR-4257, hsa-miR-4264,
hsa-miR-4279, hsa-miR-4294, hsa-miR-4309, hsa-miR-4432, hsa-miR-4465, hsa-miR-4469, hsa-miR-451b, hsa-miR-4534, hsa-miR-455-3p, hsa-miR-4696, hsa-miR-4701-3p, hsa-miR-4720-5p, hsa-miR-4722-3p, hsa-miR-4728-5p, hsa-miR-4774-3p, hsa-miR-4793-3p, hsa-miR-4797-3p, hsa-miR-4799-3p, hsa-miR-500a-3p, hsa-miR-5011-5p, hsa-miR-508-5p, hsa-miR-542-3p, hsa-miR-550b-2-5p, hsa-miR-5588-5p, hsa-miR-5702,
hsa-miR-574-5p, hsa-miR-593-5p, hsa-miR-6086, hsa-miR-616-5p, hsa-miR-642a-5p, hsa-miR-6499-3p, hsa-miR-650, hsa-miR-6501-3p, hsa-miR-6511a-5p, hsa-miR-6512-3p, hsa-miR-6513-3p, hsa-miR-6514-5p, hsa-miR-6516-5p, hsa-miR-660-3p, hsa-miR-661, hsa-miR-6720-5p, hsa-miR-6727-3p, hsa-miR-6736-5p, hsa-miR-6742-3p, hsa-miR-6747-3p, hsa-miR-6776-5p, hsa-miR-6778-3p, hsa-miR-6779-5p, hsa-miR-6780a-5p, hsa-miR-6783-3p,
hsa-miR-6785-5p, hsa-miR-6791-3p, hsa-miR-6799-5p, hsa-miR-6804-3p, hsa-miR-6807-5p, hsa-miR-6818-5p, hsa-miR-6827-3p, hsa-miR-6829-3p, hsa-miR-6849-3p, hsa-miR-6852-5p, hsa-miR-6867-5p, hsa-miR-6868-5p, hsa-miR-6883-5p, hsa-miR-6892-3p, hsa-miR-7106-5p, hsa-miR-766-3p, hsa-miR-7703, hsa-miR-7851-3p, hsa-miR-8062, hsa-miR-8082, hsa-miR-92a-3p, hsa-miR-936, hsa-miR-937-5p, hsa-miR-939-3p
